Organism: Rattus norvegicus
Source: Rat Genome Database disease ontology annotations
Evidence codes: ISO sequence orthology

Genes annotated directly (3):
- Gstp1 (glutathione S-transferase pi 1): ISO PMID:20861728
- Mmp3 (matrix metallopeptidase 3): ISO PMID:20019361
- Mmp9 (matrix metallopeptidase 9): ISO PMID:20019361

Disease: conjunctivochalasis
A conjunctival disease characterized by the presence of excess folds of the conjunctiva located between the globe of the eye and the eye-lid margin.
Identifier: DOID:4250
Parent terms: is a conjunctival disease
